# ductus reuniens

Organism: Mus musculus
Source: Alliance of Genome Resources curated wild-type expression
Aspect: anatomical structure

Genes expressed here (2):
- Aqp3 (aquaporin 3): (TS28, immunohistochemistry) PMID:12031518
- Mycn (Mycn proto-oncogene, bHLH transcription factor): (TS22, RNA in situ) PMID:21448975

Identifier: EMAPA:17287
Parent terms: part of inner ear vestibular component; part of membranous labyrinth
